# P03129

Organism: Homo sapiens
Source: Harmonizome dataset Virus MINT Protein-Viral Protein Interactions
Set type: viral protein
Association: protein-viral protein associations from curated protein interaction studies
Measurement: association by literature curation

viral protein derived from Human papillomavirus type 16 (Virus MINT)

Genes (41):
CSNK2A1, SIVA1, UBR4, CCNA2, CDK2, TBP, PSMC1, MYC, E2F3, HDAC1, PPP2R1A, RB1, POU5F1, TFDP2, CDKN1A, PKM, NOLC1, JUNB, PPP2CA, JUND, RBL2, RPS25, RAN, FOS, IRF1,
E2F4, CDK1, CCNE2, E2F2, BRCA1, RBL1, CREBBP, E2F1, FOXM1, CHD4, HDAC2, EP300, JUN, KAT2B, DNAJA3, SNW1
